Organism: Mus musculus
Source: Alliance of Genome Resources curated wild-type expression (part 1 of 3)
Aspect: anatomical structure
Further genes annotated only to more specific terms: 833

Genes expressed here (1591):
- 2810021J22Rik: (TS04, RT-PCR) PMID:20412781; (TS05, RT-PCR) PMID:20412781
- A430033K04Rik: (TS05, RT-PCR) PMID:20412781; (TS04, RT-PCR) PMID:20412781
- Aasdhppt: (TS04, RT-PCR)
- Aatf: (TS04, RT-PCR) PMID:20412781; (TS05, RT-PCR) PMID:20412781
- Abcb1b: (TS04, RT-PCR) PMID:16458078
- Abce1 (ATP-binding cassette, sub-family E member 1): (TS04, RT-PCR) PMID:16930510
- Abcg2: (TS04, RT-PCR) PMID:16458078
- Ablim1: (TS04, RT-PCR) PMID:20412781; (TS05, RT-PCR) PMID:20412781
- Abt1: (TS04, RT-PCR) PMID:20412781; (TS05, RT-PCR) PMID:20412781
- Abtb2: (TS05, RT-PCR) PMID:20412781; (TS04, RT-PCR) PMID:20412781
- Acin1: (TS04, RT-PCR) PMID:20412781; (TS05, RT-PCR) PMID:20412781
- Actb: (TS04, RT-PCR) PMID:15806558; (TS04, RT-PCR) PMID:37669129; 1 more
- Actl6a: (TS04, RT-PCR) PMID:27869233
- Actn4: (TS04, RT-PCR) PMID:16998848
- Acvr2a: (TS04, RT-PCR) PMID:1330789
- Adgrb1: (TS04, RT-PCR) PMID:33927296
- Adh5: (TS04, RT-PCR) PMID:12128098
- Adipoq: (TS04, RT-PCR) PMID:20663797
- Adipor1: (TS04, RT-PCR) PMID:20663797; (TS04, RT-PCR) PMID:18330590
- Adipor2: (TS04, RT-PCR) PMID:18330590; (TS04, RT-PCR) PMID:20663797
- Adrb2: (TS04, RT-PCR) PMID:15791602
- Adrb3: (TS04, RT-PCR) PMID:15791602
- Aebp2: (TS05, RT-PCR) PMID:20412781
- Ago2: (TS04, RT-PCR) PMID:16943360
- Ago3: (TS04, RT-PCR) PMID:16943360
- Ago4: (TS04, RT-PCR) PMID:16943360
- Ahctf1: (TS04, RT-PCR) PMID:20412781; (TS05, RT-PCR) PMID:20412781
- Ahr: (TS05, RT-PCR) PMID:20412781; (TS04, RT-PCR) PMID:20412781
- Aicda: (TS04, RT-PCR) PMID:24670652
- Aire: (TS04, RT-PCR) PMID:20404099; (TS04, RT-PCR) PMID:20412781; 1 more
- Ajuba: (TS04, RT-PCR) PMID:20412781; (TS05, RT-PCR) PMID:20412781
- Akt1 (Akt serine/threonine kinase 1): (TS04, western) PMID:33052068
- Aldh3a1: (TS04, RT-PCR) PMID:12128098
- Aldh3a2 (aldehyde dehydrogenase family 3, subfamily A2): (TS04, RT-PCR) PMID:12128098
- Alg14: (TS04, RT-PCR)
- Alpl: (TS04, RT-PCR) PMID:2133555
- Alppl2: (TS04, RT-PCR) PMID:2133555
- Amfr: (TS04, RT-PCR) PMID:19539053
- Amh: (TS04, RNase protection) PMID:7600978
- Ankfy1: (TS05, RT-PCR) PMID:20412781; (TS04, RT-PCR) PMID:20412781
- Anp32b: (TS04, RT-PCR) PMID:37669129
- Apbb2: (TS04, RT-PCR) PMID:16964442; (TS05, RT-PCR) PMID:16964442
- Apobec1: (TS04, RT-PCR) PMID:24670652
- Aqp1: (TS04, RT-PCR) PMID:11066060
- Aqp3: (TS04, RT-PCR) PMID:11066060; (TS05, RT-PCR) PMID:10788316
- Aqp5: (TS04, RT-PCR) PMID:11066060
- Aqp6: (TS04, RT-PCR) PMID:11066060
- Aqp7: (TS05, RT-PCR) PMID:10788316; (TS04, RT-PCR) PMID:11066060
- Aqp8: (TS04, RT-PCR) PMID:11066060; (TS05, RT-PCR) PMID:10788316
- Aqp9: (TS05, RT-PCR) PMID:10788316; (TS04, RT-PCR) PMID:11066060
- Arfgap2: (TS05, RT-PCR) PMID:20412781; (TS04, RT-PCR) PMID:20412781
- Arhgdig: (TS04, RT-PCR) PMID:27869233
- Arid1a: (TS05, RT-PCR) PMID:20412781; (TS04, RT-PCR) PMID:20412781
- Arid2: (TS05, RT-PCR) PMID:20412781; (TS04, RT-PCR) PMID:20412781
- Arid3a: (TS04, RT-PCR) PMID:20412781; (TS05, RT-PCR) PMID:20412781
- Arid3b: (TS05, RT-PCR) PMID:20412781; (TS04, RT-PCR) PMID:20412781
- Arid5b: (TS04, RT-PCR) PMID:20412781; (TS05, RT-PCR) PMID:20412781
- Arnt: (TS04, RT-PCR) PMID:20412781; (TS05, RT-PCR) PMID:20412781
- Arpc1b: (TS04, RT-PCR) PMID:16998848
- Artn: (TS04, RT-PCR) PMID:19580811
- Asap1: (TS04, RT-PCR) PMID:16964442
- Ascl2: (TS04, RT-PCR) PMID:9622625
- Asf1b: (TS04, RT-PCR) PMID:27869233
- Ash1l (ASH1 like histone lysine methyltransferase): (TS04, RT-PCR) PMID:20412781; (TS05, RT-PCR) PMID:20412781
- Atad2: (TS05, RT-PCR) PMID:20412781; (TS04, RT-PCR) PMID:20412781
- Atf1: (TS04, RT-PCR) PMID:20412781; (TS05, RT-PCR) PMID:20412781
- Atf2: (TS05, RT-PCR) PMID:20412781; (TS04, RT-PCR) PMID:20412781
- Atf3: (TS04, RT-PCR) PMID:20412781; (TS05, RT-PCR) PMID:20412781
- Atf4: (TS05, RT-PCR) PMID:20412781; (TS04, RT-PCR) PMID:20412781
- Atf6b: (TS05, RT-PCR) PMID:20412781; (TS04, RT-PCR) PMID:20412781
- Atf7 (activating transcription factor 7): (TS04, RT-PCR) PMID:20412781; (TS05, RT-PCR) PMID:20412781
- Atoh7: (TS05, RT-PCR) PMID:20412781
- Atp1a3: (TS04, western) PMID:10837135; (TS04, RT-PCR) PMID:10837135
- Atp1b1: (TS04, RT-PCR) PMID:10837135; (TS04, RT-PCR)
- Atp1b2: (TS04, RT-PCR) PMID:10837135; (TS04, western) PMID:10837135
- Atp1b3: (TS04, RT-PCR) PMID:10837135; (TS04, western) PMID:10837135
- Atp2b1: (TS04, RT-PCR)
- Atp5if1: (TS04, RT-PCR) PMID:16930510
- Atp5mc1: (TS04, RT-PCR) PMID:16930510
- Atp6v0a2: (TS04, RT-PCR) PMID:16964442
- Atxn1: (TS05, RT-PCR) PMID:20412781; (TS04, RT-PCR) PMID:20412781
- Aurkb: (TS04, RT-PCR) PMID:28434146
- Aurkc: (TS04, RT-PCR) PMID:28434146
- Axin1: (TS04, RT-PCR) PMID:9230313
- Axl: (TS04, RT-PCR) PMID:7784083
- B2m: (TS04, RT-PCR) PMID:9764360
- Bach1: (TS04, RT-PCR) PMID:20412781; (TS05, RT-PCR) PMID:20412781
- Bad: (TS04, northern) PMID:9771644
- Bak1: (TS04, RT-PCR) PMID:10377054
- Bax: (TS04, northern) PMID:9771644; (TS04, RT-PCR) PMID:9723184; 1 more
- Baz1a: (TS05, RT-PCR) PMID:20412781; (TS04, RT-PCR) PMID:20412781
- Baz1b (bromodomain adjacent to zinc finger domain, 1B): (TS04, RT-PCR) PMID:20412781; (TS05, RT-PCR) PMID:20412781
- Baz2a: (TS04, RT-PCR) PMID:20412781; (TS05, RT-PCR) PMID:20412781
- Bbx: (TS05, RT-PCR) PMID:20412781; (TS04, RT-PCR) PMID:20412781
- Bcas2: (TS04, RT-PCR) PMID:26428007; (TS04, western) PMID:26428007
- Bcl2: (TS04, western) PMID:21248291; (TS04, northern) PMID:9771644; 2 more
- Bcl2l1: (TS04, RT-PCR) PMID:20412781; (TS04, RT-PCR) PMID:10377054; 2 more
- Bcl2l2: (TS04, northern) PMID:9771644; (TS04, RT-PCR) PMID:10377054
- Bcl3 (B cell leukemia/lymphoma 3): (TS04, RT-PCR) PMID:20412781; (TS05, RT-PCR) PMID:20412781
- Bcor: (TS04, RT-PCR) PMID:27869233
- Bex1: (TS04, RT-PCR) PMID:11835573
- Bhlha15: (TS04, RT-PCR) PMID:20412781; (TS05, RT-PCR) PMID:20412781
- Bhlhe40: (TS05, RT-PCR) PMID:20412781; (TS04, RT-PCR) PMID:20412781
- Bhmt: (TS05, western) PMID:22847001; (TS05, RT-PCR) PMID:22847001
- Bmal1: (TS04, RT-PCR) PMID:20412781; (TS05, RT-PCR) PMID:20412781
- Bmal2: (TS05, RT-PCR) PMID:20412781; (TS04, RT-PCR) PMID:20412781
- Bmi1: (TS04, RT-PCR) PMID:24670652
- Bmp2k: (TS04, RT-PCR) PMID:16964442
- Bmp4: (TS05, RT-PCR) PMID:11969257
- Bmyc (brain expressed myelocytomatosis oncogene): (TS04, RT-PCR) PMID:20412781; (TS05, RT-PCR) PMID:20412781
- Bnc2: (TS04, RT-PCR) PMID:20412781; (TS05, RT-PCR) PMID:20412781
- Bnip3l: (TS04, RT-PCR) PMID:36167966; (TS04, immunohistochemistry) PMID:36167966
- Bpgm: (TS04, RT-PCR) PMID:30482269
- Bptf: (TS05, RT-PCR) PMID:20412781; (TS04, RT-PCR) PMID:20412781
- Brd2: (TS04, RT-PCR) PMID:20412781; (TS05, RT-PCR) PMID:20412781
- Brd3: (TS04, RT-PCR) PMID:20412781; (TS05, RT-PCR) PMID:20412781
- Brd4: (TS04, RT-PCR) PMID:20412781; (TS05, RT-PCR) PMID:20412781
- Brd7: (TS04, RT-PCR) PMID:20412781; (TS05, RT-PCR) PMID:20412781
- Brd8: (TS05, RT-PCR) PMID:20412781; (TS04, RT-PCR) PMID:20412781
- Brpf1: (TS04, RT-PCR) PMID:20412781; (TS05, RT-PCR) PMID:20412781
- Bscl2: (TS04, RT-PCR) PMID:16964442
- Bsg (basigin): (TS04, RT-PCR) PMID:12056458; (TS04, western) PMID:18385447
- Btbd7: (TS04, RT-PCR) PMID:20412781; (TS05, RT-PCR) PMID:20412781
- Btbd9: (TS05, RT-PCR) PMID:20412781; (TS04, RT-PCR) PMID:20412781
- Bysl: (TS04, RT-PCR) PMID:17242206
- Bzw1: (TS04, RT-PCR) PMID:36333315; (TS04, western) PMID:36333315
- Bzw2: (TS04, RT-PCR) PMID:36333315
- C1qtnf2: (TS04, RT-PCR) PMID:18330590
- C1qtnf7: (TS04, RT-PCR) PMID:18330590
- C2cd3: (TS04, RT-PCR) PMID:16964442
- Ca14: (TS04, RT-PCR) PMID:30026265
- Cab39: (TS04, RT-PCR) PMID:8418809
- Calcr: (TS05, RT-PCR) PMID:9753683
- Cald1: (TS05, RT-PCR) PMID:20412781
- Camta1: (TS04, RT-PCR) PMID:19539053
- Capza1: (TS04, RT-PCR) PMID:16998848
- Casp12 (caspase 12): (TS04, RT-PCR) PMID:10377054
- Casp2: (TS04, RT-PCR) PMID:9723184; (TS04, RT-PCR) PMID:10377054
- Casp3: (TS04, RT-PCR) PMID:10377054; (TS04, RT-PCR) PMID:9723184
- Casp6 (caspase 6): (TS04, RT-PCR) PMID:10377054
- Casp7: (TS04, RT-PCR) PMID:10377054
- Cat (catalase): (TS04, RT-PCR) PMID:10421798
- Cbx1: (TS05, RT-PCR) PMID:7579889
- Cbx2: (TS04, RT-PCR) PMID:20412781; (TS05, RT-PCR) PMID:20412781
- Cbx3: (TS06, RT-PCR) PMID:11762190; (TS05, RT-PCR) PMID:11762190; 1 more
- Ccar1: (TS05, RT-PCR) PMID:20412781; (TS04, RT-PCR) PMID:20412781
- Ccdc24: (TS04, RT-PCR) PMID:27869233
- Ccdc59: (TS04, RT-PCR)
- Ccdc62: (TS04, RT-PCR) PMID:27869233
- Ccm2: (TS04, RT-PCR) PMID:17214902
- Ccn2: (TS04, RT-PCR) PMID:22926930
- Ccn5: (TS04, RT-PCR) PMID:22926930
- Ccna2: (TS04, RT-PCR) PMID:10864467; (TS04, RT-PCR) PMID:37669129
- Ccndbp1: (TS04, RT-PCR) PMID:9186056
- Ccne1: (TS04, RT-PCR) PMID:21519154
- Cd14 (CD14 antigen): (TS04, RT-PCR) PMID:33927296
- Cd300lf: (TS04, RT-PCR) PMID:33927296
- Cd320: (TS04, RT-PCR) PMID:37669129
- Cd36: (TS04, RT-PCR) PMID:33927296
- Cd44: (TS04, RT-PCR) PMID:33927296
- Cd93: (TS04, RT-PCR) PMID:33927296
- Cdc42: (TS05, RT-PCR) PMID:14516655; (TS04, RT-PCR) PMID:17154294
- Cdc5l: (TS05, RT-PCR) PMID:20412781; (TS04, RT-PCR) PMID:20412781
- Cdh1: (TS04, RT-PCR) PMID:7536656; (TS04, RT-PCR) PMID:16998848; 3 more
- Cdh3: (TS05, RT-PCR) PMID:18083014
- Cdkn1a: (TS04, RT-PCR) PMID:32253738
- Cdx1: (TS04, RT-PCR) PMID:20412781; (TS05, RT-PCR) PMID:20412781
- Cdx2: (TS04, RT-PCR) PMID:17242206; (TS04, RT-PCR) PMID:22992952; 10 more
- Cebpa: (TS05, RT-PCR) PMID:20412781; (TS04, RT-PCR) PMID:20412781
- Cers5: (TS04, RT-PCR) PMID:20412781; (TS05, RT-PCR) PMID:20412781
- Cgn: (TS04, western) PMID:8325239; (TS05, western) PMID:8325239
- Chd1: (TS04, RT-PCR) PMID:26092847
- Chd3: (TS05, RT-PCR) PMID:20412781; (TS04, RT-PCR) PMID:20412781
- Chdh: (TS04, western) PMID:28663368
- Chrac1 (chromatin accessibility complex 1): (TS04, RT-PCR) PMID:20412781; (TS05, RT-PCR) PMID:20412781
- Cic: (TS04, RT-PCR) PMID:20412781; (TS05, RT-PCR) PMID:20412781
- Cited1 (Cbp/p300-interacting transactivator with Glu/Asp-rich carboxy-terminal domain 1): (TS05, RT-PCR) PMID:20412781; (TS04, RT-PCR) PMID:20412781
- Cited2: (TS04, RT-PCR) PMID:20412781; (TS05, RT-PCR) PMID:20412781
- Cited4: (TS05, RT-PCR) PMID:20412781; (TS04, RT-PCR) PMID:20412781
- Ciz1: (TS04, RT-PCR) PMID:20412781; (TS05, RT-PCR) PMID:20412781
- Clcn1: (TS04, RT-PCR) PMID:23115349
- Clcn2: (TS04, RT-PCR) PMID:23115349
- Clcn4: (TS04, RT-PCR) PMID:23115349
- Clcn5: (TS04, RT-PCR) PMID:23115349
- Clcn6: (TS04, RT-PCR) PMID:23115349
- Clcn7: (TS04, RT-PCR) PMID:23115349
- Clcnka: (TS04, RT-PCR) PMID:23115349
- Clcnkb: (TS04, RT-PCR) PMID:23115349
- Cldn7 (claudin 7): (TS04, RT-PCR) PMID:16998848
- Clic1: (TS04, RT-PCR) PMID:16998848
- Clip1: (TS04, RT-PCR) PMID:12950100
- Clock: (TS05, RT-PCR) PMID:20412781; (TS04, RT-PCR) PMID:20412781; 1 more
- Clpp: (TS04, RT-PCR) PMID:36167966
- Clpx: (TS04, RT-PCR)
- Cmtm3: (TS04, RT-PCR) PMID:27869233
- Cnot2: (TS04, RT-PCR) PMID:20412781; (TS05, RT-PCR) PMID:20412781
- Cnot6: (TS04, RT-PCR) PMID:30478191
- Cnot6l (CCR4-NOT transcription complex, subunit 6-like): (TS04, RT-PCR) PMID:30478191
- Commd7: (TS06, northern) PMID:12801642
- Copg2: (TS04, RT-PCR) PMID:16998848
- Coprs: (TS04, RT-PCR) PMID:27869233
- Cops8: (TS04, RT-PCR) PMID:14636993; (TS04, northern) PMID:14636993
- Cox5a: (TS05, RT-PCR) PMID:16291927
- Cox5b: (TS05, RT-PCR) PMID:16291927
- Cox6b1: (TS05, RT-PCR) PMID:16291927
- Cox7b: (TS04, RT-PCR) PMID:16998848
- Coxfa4l2: (TS04, RT-PCR) PMID:30482269
- Cpe: (TS04, RT-PCR) PMID:16163737; (TS04, western) PMID:16163737
- Cpeb2: (TS04, RT-PCR) PMID:35133290; (TS04, immunohistochemistry) PMID:35133290
- Cphx1: (TS04, RT-PCR) PMID:16596637; (TS04, RT-PCR) PMID:20412781; 1 more
- Cpt1b: (TS04, RT-PCR) PMID:15237209; (TS04, RT-PCR) PMID:20686180
- Cpt2: (TS04, RT-PCR) PMID:15237209
- Crb2: (TS04, RT-PCR) PMID:29155075
- Crb3: (TS04, RT-PCR) PMID:29155075
- Creb3: (TS04, RT-PCR) PMID:20412781; (TS05, RT-PCR) PMID:20412781
- Creb3l2: (TS04, RT-PCR) PMID:20412781; (TS05, RT-PCR) PMID:20412781
- Crebbp: (TS04, RT-PCR) PMID:18241125; (TS04, RT-PCR) PMID:22982455
- Crem: (TS05, RT-PCR) PMID:20412781; (TS04, RT-PCR) PMID:20412781
- Crip2: (TS05, RT-PCR) PMID:20412781; (TS04, RT-PCR) PMID:20412781
- Crxos: (TS04, RT-PCR) PMID:27869233
- Cryl1: (TS04, RT-PCR) PMID:16964442
- Csf2ra: (TS04, RT-PCR) PMID:11259269
- Csf2rb2: (TS04, RT-PCR) PMID:8499630
- Csf3r: (TS04, RT-PCR) PMID:8499630
- Csrp2: (TS05, RT-PCR) PMID:20412781; (TS04, RT-PCR) PMID:20412781
- Cst3: (TS04, RT-PCR) PMID:20093401
- Cst7: (TS04, RT-PCR) PMID:20093401
- Ctcf: (TS04, RT-PCR) PMID:20412781; (TS05, RT-PCR) PMID:20412781
- Ctdsp1: (TS05, RT-PCR) PMID:20412781; (TS04, RT-PCR) PMID:20412781
- Ctdsp2: (TS05, RT-PCR) PMID:20412781; (TS04, RT-PCR) PMID:20412781
- Ctnnb1 (catenin beta 1): (TS05, RT-PCR) PMID:20412781; (TS04, RT-PCR) PMID:20412781; 1 more
- Cux1: (TS05, RT-PCR) PMID:20412781; (TS04, RT-PCR) PMID:20412781
- Cux2: (TS04, RT-PCR) PMID:20412781
- Cxadr: (TS04, RT-PCR) PMID:27226313; (TS04, western) PMID:27226313
- Cxxc1: (TS04, RT-PCR) PMID:20412781; (TS05, RT-PCR) PMID:20412781
- Cyb5a: (TS04, RT-PCR) PMID:16998848
- Cyb5r3 (cytochrome b5 reductase 3): (TS04, RT-PCR) PMID:16998848
- Cyp51: (TS04, RT-PCR) PMID:9052933
- Daam1: (TS04, RT-PCR) PMID:18351675
- Dbf4: (TS04, RT-PCR) PMID:20412781; (TS05, RT-PCR) PMID:20412781
- Dbr1: (TS04, RT-PCR)
- Dck: (TS04, RT-PCR) PMID:27869233
- Dcun1d4: (TS04, RT-PCR) PMID:20412781; (TS05, RT-PCR) PMID:20412781
- Dcun1d5: (TS04, RT-PCR) PMID:20412781; (TS05, RT-PCR) PMID:20412781
- Deaf1: (TS04, RT-PCR) PMID:20412781; (TS05, RT-PCR) PMID:20412781
- Dek: (TS04, RT-PCR) PMID:20412781; (TS05, RT-PCR) PMID:20412781
- Dido1 (death inducer-obliterator 1): (TS04, RT-PCR) PMID:20412781; (TS05, RT-PCR) PMID:20412781
- Dipk1b: (TS04, RT-PCR) PMID:16964442
- Dkk1: (TS04, RT-PCR) PMID:15880404; (TS04, RT-PCR) PMID:18351675
- Dkk3: (TS04, RT-PCR) PMID:15880404; (TS04, RT-PCR) PMID:18351675
- Dkk4: (TS04, RT-PCR) PMID:15880404; (TS04, RT-PCR) PMID:18351675
- Dll1: (TS04, RT-PCR) PMID:15465494
- Dll3: (TS04, RT-PCR) PMID:15465494
- Dll4: (TS04, RT-PCR) PMID:15465494
- Dmbx1: (TS05, RT-PCR) PMID:20412781; (TS04, RT-PCR) PMID:20412781
- Dmrt1: (TS04, RT-PCR) PMID:20412781
- Dmtf1: (TS04, RT-PCR) PMID:20412781; (TS05, RT-PCR) PMID:20412781
- Dnmt1: (TS05, RT-PCR) PMID:15919778; (TS05, RT-PCR) PMID:20412781; 4 more
- Dnmt3a: (TS05, RT-PCR) PMID:15919778; (TS05, RT-PCR) PMID:23293288; 2 more
- Dnmt3b: (TS04, RT-PCR) PMID:23293288; (TS04, RT-PCR) PMID:18241125; 4 more
- Dnmt3l: (TS05, RT-PCR) PMID:23293288; (TS04, RT-PCR) PMID:23293288; 1 more
- Dop1b: (TS04, RT-PCR) PMID:20412781; (TS05, RT-PCR) PMID:20412781
- Dpf2: (TS04, RT-PCR) PMID:20412781; (TS05, RT-PCR) PMID:20412781
- Dpf3: (TS05, RT-PCR) PMID:20412781; (TS04, RT-PCR) PMID:20412781
- Dpm1: (TS04, RT-PCR) PMID:20412781; (TS05, RT-PCR) PMID:20412781
- Dppa2: (TS05, RT-PCR) PMID:16990585
- Dppa3: (TS04, RT-PCR) PMID:37669129
- Dppa5a: (TS04, western) PMID:16166252; (TS04, RT-PCR) PMID:12466296
- Dr1: (TS04, RT-PCR) PMID:20412781; (TS05, RT-PCR) PMID:20412781
- Drap1: (TS04, RT-PCR) PMID:20412781; (TS05, RT-PCR) PMID:20412781
- Dsc2 (desmocollin 2): (TS04, RT-PCR) PMID:7536656; (TS05, RT-PCR) PMID:7536656
- Dtl: (TS04, RT-PCR) PMID:28818995; (TS04, RT-PCR) PMID:17107960
- Dtx2: (TS04, RT-PCR) PMID:15465494
- Dusp6 (dual specificity phosphatase 6): (TS04, RT-PCR) PMID:30026265
- Duxbl1: (TS05, RT-PCR) PMID:20412781; (TS04, RT-PCR) PMID:20412781
- Dvl1: (TS04, RT-PCR) PMID:18351675
- Dvl2: (TS04, RT-PCR) PMID:18351675
- Dvl3: (TS04, RT-PCR) PMID:18351675
- Dync1h1: (TS04, RT-PCR) PMID:12950100
- Dynll1: (TS04, RT-PCR) PMID:15919778; (TS05, RT-PCR) PMID:15919778
- Dzip1: (TS05, RT-PCR) PMID:20412781
- E2f1: (TS05, RT-PCR) PMID:20412781; (TS04, RT-PCR) PMID:21519154; 1 more
- E2f2: (TS05, RT-PCR) PMID:20412781; (TS04, RT-PCR) PMID:20412781
- E2f4: (TS04, RT-PCR) PMID:20412781; (TS05, RT-PCR) PMID:20412781
- E2f5: (TS04, RT-PCR) PMID:20412781; (TS05, RT-PCR) PMID:20412781
- E2f6: (TS04, RT-PCR) PMID:20412781; (TS05, RT-PCR) PMID:20412781
- Ebf1 (early B cell factor 1): (TS05, RT-PCR) PMID:20412781
- Eef1g: (TS04, RT-PCR) PMID:16930510
- Efna1: (TS05, RT-PCR) PMID:17039519; (TS04, RT-PCR) PMID:17039519; 1 more
- Efna2: (TS05, RT-PCR) PMID:17039519; (TS06, RT-PCR) PMID:17039519; 1 more
- Efna3: (TS04, RT-PCR) PMID:17039519; (TS06, RT-PCR) PMID:17039519; 1 more
- Efna4: (TS04, RT-PCR) PMID:17039519; (TS05, RT-PCR) PMID:17039519; 1 more
- Efna5: (TS05, RT-PCR) PMID:17039519; (TS04, RT-PCR) PMID:17039519; 1 more
- Egfl7: (TS04, RT-PCR) PMID:15162510; (TS06, RT-PCR) PMID:15162510
- Egfr: (TS04, RT-PCR) PMID:15306553
- Eif1a (eukaryotic translation initiation factor 1A): (TS04, RT-PCR) PMID:9746750
- Eif2b2: (TS04, RT-PCR) PMID:20412781; (TS05, RT-PCR) PMID:20412781
- Eif2s1: (TS04, RT-PCR) PMID:9746750
- Eif3h: (TS05, RT-PCR) PMID:20412781; (TS04, RT-PCR) PMID:20412781
- Eif4a2: (TS04, RT-PCR) PMID:9746750
- Eif4e: (TS04, RT-PCR) PMID:9746750
- Eif4e1b: (TS04, RT-PCR) PMID:17015433
- Eif4e2: (TS04, RT-PCR) PMID:7545925
- Eif4ebp1: (TS04, western) PMID:33052068
- Eif5: (TS04, RT-PCR) PMID:9746750
- Elavl1 (ELAV like RNA binding protein 1): (TS04, RT-PCR) PMID:15237213
- Elavl2: (TS04, RT-PCR) PMID:19539053; (TS04, RT-PCR) PMID:15237213
- Elf1: (TS05, RT-PCR) PMID:20412781; (TS04, RT-PCR) PMID:20412781
- Elf2: (TS04, RT-PCR) PMID:20412781; (TS05, RT-PCR) PMID:20412781
- Elf3: (TS04, RT-PCR) PMID:20412781; (TS05, RT-PCR) PMID:20412781
- Elk1: (TS04, RT-PCR) PMID:20412781; (TS05, RT-PCR) PMID:20412781
- Elof1: (TS04, RT-PCR)
- Elovl6: (TS04, RT-PCR) PMID:30482269
- Emcn: (TS05, RT-PCR) PMID:15919778; (TS04, RT-PCR) PMID:15919778
- Emg1: (TS04, RNA in situ) PMID:20858271
- Emilin1: (TS04, RT-PCR) PMID:14996434; (TS04, RT-PCR) PMID:12475644
- Emilin2: (TS04, RT-PCR) PMID:14996434
- Emilin3: (TS04, RT-PCR) PMID:22334695
- Eomes: (TS05, RT-PCR) PMID:18083014; (TS04, western) PMID:15880683; 3 more
- Ep300: (TS04, RT-PCR) PMID:18241125; (TS04, RT-PCR) PMID:39080296
- Epas1: (TS04, RT-PCR) PMID:20412781; (TS05, RT-PCR) PMID:20412781
- Erbb2: (TS04, RT-PCR) PMID:15306553
- Erbb3: (TS04, RT-PCR) PMID:15306553
- Erbb4: (TS04, RT-PCR) PMID:15306553; (TS05, RT-PCR) PMID:10101133
- Erf: (TS04, RT-PCR) PMID:20412781; (TS05, RT-PCR) PMID:20412781
- Erh: (TS04, RT-PCR) PMID:7545925
- Eri1: (TS04, RT-PCR) PMID:20412781; (TS05, RT-PCR) PMID:20412781
- Esr1: (TS04, RT-PCR) PMID:10426580
- Esr2: (TS04, RT-PCR) PMID:10426580
- Esrrb: (TS05, RT-PCR) PMID:20412781; (TS04, RT-PCR) PMID:24670652; 1 more
- Ets2: (TS05, RT-PCR) PMID:20412781; (TS04, RT-PCR) PMID:20412781
- Etv1 (ets variant 1): (TS05, RT-PCR) PMID:20412781; (TS04, RT-PCR) PMID:20412781
- Etv3: (TS04, RT-PCR) PMID:20412781; (TS05, RT-PCR) PMID:20412781
- Etv5: (TS05, RT-PCR) PMID:20412781; (TS04, RT-PCR) PMID:20412781
- Etv6: (TS05, RT-PCR) PMID:20412781; (TS04, RT-PCR) PMID:20412781
- Exoc2: (TS04, RT-PCR); (TS04, RT-PCR) PMID:20412781; 1 more
- Exosc1: (TS04, RT-PCR); (TS04, RT-PCR) PMID:37940010
- Exosc10: (TS04, RT-PCR) PMID:34965385; (TS04, RT-PCR) PMID:37940010; 1 more
- Exosc2: (TS04, RT-PCR) PMID:37940010
- Exosc3: (TS04, RT-PCR) PMID:37940010
- Exosc4: (TS04, RT-PCR) PMID:37940010
- Exosc5 (exosome component 5): (TS04, RT-PCR) PMID:37940010
- Exosc6 (exosome component 6): (TS04, RT-PCR) PMID:37940010
- Exosc7: (TS04, RT-PCR) PMID:37940010
- Exosc8 (exosome component 8): (TS04, RT-PCR) PMID:37940010; (TS04, RT-PCR) PMID:37669129
- Exosc9: (TS04, RT-PCR) PMID:37940010
- Ezh2: (TS04, RT-PCR) PMID:11390661
- Ezr: (TS04, western) PMID:11180962; (TS05, western) PMID:11180962
- Fabp5: (TS04, RT-PCR) PMID:16998848
- Faf1: (TS04, RT-PCR) PMID:18303090
- Fbl: (TS04, immunohistochemistry) PMID:20858271
- Fblim1: (TS05, RT-PCR) PMID:20412781; (TS04, RT-PCR) PMID:20412781
- Fbxl19 (F-box and leucine-rich repeat protein 19): (TS04, RT-PCR) PMID:20412781; (TS05, RT-PCR) PMID:20412781
- Fbxo43: (TS04, RT-PCR) PMID:16456547; (TS04, western) PMID:16456547
- Fbxo5: (TS04, RT-PCR) PMID:16456547; (TS04, western) PMID:16456547
- Fcgrt: (TS05, RT-PCR) PMID:10836253
- Fdx1: (TS04, RT-PCR) PMID:9052933
- Fgf10: (TS04, RT-PCR) PMID:16470835
- Fgf17: (TS04, RT-PCR) PMID:16470835
- Fgf18: (TS04, RT-PCR) PMID:16470835
- Fgf22: (TS04, RT-PCR) PMID:16470835
- Fgf4: (TS04, RT-PCR) PMID:12748966; (TS04, RT-PCR) PMID:12514105; 1 more
- Fgf8: (TS04, RT-PCR) PMID:16470835
- Fgfr1: (TS04, RT-PCR) PMID:9547510; (TS04, RT-PCR) PMID:12748966
- Fgfr2: (TS04, RT-PCR) PMID:15788452; (TS04, RT-PCR) PMID:12748966; 2 more
- Fiz1: (TS04, RT-PCR) PMID:20412781; (TS05, RT-PCR) PMID:20412781
- Flt1: (TS04, RT-PCR) PMID:21160191
- Folr1: (TS04, RT-PCR) PMID:23904512; (TS04, RT-PCR) PMID:29034232
- Fos (Fos proto-oncogene, AP-1 transcription factor subunit): (TS04, western) PMID:21248291; (TS04, RT-PCR) PMID:20412781; 1 more
- Fosl2: (TS05, RT-PCR) PMID:20412781; (TS04, RT-PCR) PMID:20412781
- Foxh1: (TS04, RT-PCR) PMID:20412781; (TS05, RT-PCR) PMID:20412781
- Foxj2: (TS05, RT-PCR) PMID:20412781; (TS04, RT-PCR) PMID:11025217; 1 more
- Foxj3: (TS04, RT-PCR) PMID:20412781; (TS05, RT-PCR) PMID:20412781
- Foxk1: (TS04, RT-PCR) PMID:20412781; (TS05, RT-PCR) PMID:20412781
- Foxm1: (TS04, RT-PCR) PMID:38338955; (TS04, RT-PCR) PMID:20412781; 1 more
- Foxn2: (TS04, RT-PCR) PMID:20412781; (TS05, RT-PCR) PMID:20412781
- Foxo1: (TS05, RT-PCR) PMID:20412781; (TS04, RT-PCR) PMID:20412781
- Foxp1: (TS04, RT-PCR) PMID:20412781
- Frzb: (TS04, RT-PCR) PMID:15880404
- Fst: (TS04, RT-PCR) PMID:30026265; (TS04, RT-PCR) PMID:7848838
- Fthl17-ps1: (TS04, RT-PCR) PMID:20185572
- Fthl17-ps2: (TS04, RT-PCR) PMID:20185572
- Fthl17b: (TS04, RT-PCR) PMID:20185572
- Fthl17c: (TS04, RT-PCR) PMID:20185572
- Fthl17d: (TS04, RT-PCR) PMID:20185572
- Fthl17e: (TS04, RT-PCR) PMID:20185572
- Fthl17f: (TS04, RT-PCR) PMID:20185572
- Ftx: (TS04, RT-PCR) PMID:24899465
- Furin: (TS04, RT-PCR) PMID:16163737
- Fxr1: (TS04, RT-PCR) PMID:16930510
- Fxyd2 (FXYD domain-containing ion transport regulator 2): (TS04, RT-PCR) PMID:9396759; (TS04, RT-PCR) PMID:11526196
- Fyco1: (TS04, RT-PCR) PMID:9136115
- Fzd1: (TS04, RT-PCR) PMID:18351675; (TS04, RT-PCR) PMID:17576136
- Fzd10: (TS04, RT-PCR) PMID:17576136; (TS04, RT-PCR) PMID:18351675
- Fzd2: (TS04, RT-PCR) PMID:17576136
- Fzd3: (TS04, RT-PCR) PMID:18351675; (TS04, RT-PCR) PMID:17576136
- Fzd4: (TS04, RT-PCR) PMID:17576136; (TS04, RT-PCR) PMID:18351675
- Fzd5: (TS04, RT-PCR) PMID:17576136; (TS04, RT-PCR) PMID:18351675
- Fzd6: (TS04, RT-PCR) PMID:17576136; (TS04, RT-PCR) PMID:18351675
- Fzd7: (TS04, RT-PCR) PMID:17576136; (TS04, RT-PCR) PMID:18351675
- Fzd8: (TS04, RT-PCR) PMID:17576136; (TS04, RT-PCR) PMID:18351675
- Fzd9: (TS04, RT-PCR) PMID:17576136; (TS04, RT-PCR) PMID:18351675
- Gabpa (GA repeat binding protein, alpha): (TS04, RT-PCR) PMID:27869233; (TS04, RT-PCR) PMID:20412781; 1 more
- Gadd45gip1: (TS05, RT-PCR) PMID:18200042
- Gapdh: (TS04, RT-PCR) PMID:15806558; (TS04, RT-PCR) PMID:15895466; 1 more
- Gars1: (TS04, RT-PCR) PMID:16930510
- Gas6: (TS04, RT-PCR) PMID:21850267
- Gata1: (TS05, RT-PCR) PMID:20412781; (TS04, RT-PCR) PMID:8499630; 1 more
- Gata2: (TS05, RT-PCR) PMID:20412781; (TS04, RT-PCR) PMID:20412781
- Gata3: (TS05, RT-PCR) PMID:20412781; (TS04, RT-PCR) PMID:20081188; 2 more
- Gata4: (TS04, RT-PCR) PMID:20412781; (TS05, RT-PCR) PMID:20412781
- Gata6: (TS05, RT-PCR) PMID:20412781; (TS04, RT-PCR) PMID:22982455; 1 more
- Gatad2b: (TS05, RT-PCR) PMID:20412781; (TS04, RT-PCR) PMID:20412781
- Gbx2: (TS05, RT-PCR) PMID:20412781; (TS04, RT-PCR) PMID:20412781
- Gclc: (TS04, RT-PCR) PMID:10421798
- Gfra3: (TS04, RT-PCR) PMID:19580811
- Ggn (gametogenetin): (TS04, RT-PCR) PMID:23451117
- Ggnbp2: (TS04, RT-PCR) PMID:20412781; (TS05, RT-PCR) PMID:20412781
- Gh: (TS04, RT-PCR) PMID:9144201
- Ghr: (TS04, RT-PCR) PMID:9144201
- Gja1: (TS04, RT-PCR) PMID:8631157
- Gja5: (TS04, RT-PCR) PMID:8631157
- Gjb3: (TS04, RT-PCR) PMID:8631157
- Gjb4: (TS04, RT-PCR) PMID:8631157
- Gjb5: (TS04, RT-PCR) PMID:30026265; (TS04, RT-PCR) PMID:8631157
- Gjc1: (TS04, RT-PCR) PMID:8631157
- Glis1: (TS04, RT-PCR) PMID:20412781; (TS04, RT-PCR) PMID:21654807
- Glis2: (TS05, RT-PCR) PMID:20412781; (TS04, RT-PCR) PMID:20412781
- Gls (glutaminase): (TS04, RT-PCR) PMID:9170104
- Glyr1: (TS04, RT-PCR) PMID:20412781; (TS05, RT-PCR) PMID:20412781
- Gm45011: (TS05, RT-PCR) PMID:30550787
- Gmeb1: (TS04, RT-PCR) PMID:20412781; (TS05, RT-PCR) PMID:20412781
- Gna11: (TS04, RT-PCR) PMID:8858601
- Gna12: (TS04, RT-PCR) PMID:8858601
- Gna13: (TS04, RT-PCR) PMID:8858601
- Gna14: (TS04, RT-PCR) PMID:8858601
- Gnai1: (TS04, RT-PCR) PMID:8858601
- Gnai2 (G protein subunit alpha i2): (TS04, RT-PCR) PMID:8858601
- Gnai3: (TS04, RT-PCR) PMID:8858601
- Gnao1: (TS04, RT-PCR) PMID:8858601
- Gnaq: (TS04, RT-PCR) PMID:8858601
- Gnas: (TS04, RT-PCR) PMID:8858601
- Gnat2: (TS04, RT-PCR) PMID:8858601
- Gnaz: (TS04, RT-PCR) PMID:8858601
- Gnb1: (TS04, RT-PCR) PMID:8858601
- Gnb2: (TS04, RT-PCR) PMID:8858601
- Gnb4: (TS04, RT-PCR) PMID:8858601
- Gnb5: (TS04, RT-PCR) PMID:8858601
- Gng2: (TS04, RT-PCR) PMID:8858601
- Gng3: (TS04, RT-PCR) PMID:8858601
- Gng5: (TS04, RT-PCR) PMID:8858601
- Gng7: (TS04, RT-PCR) PMID:8858601
- Gpcpd1: (TS04, RT-PCR) PMID:7545925
- Gpx1: (TS04, RT-PCR) PMID:10421798
- Grhl1: (TS04, RT-PCR) PMID:20412781; (TS05, RT-PCR) PMID:20412781
- Grhl2 (grainyhead like transcription factor 2): (TS04, RT-PCR) PMID:20412781; (TS05, RT-PCR) PMID:20412781
- Grn (granulin): (TS05, RT-PCR) PMID:10625564
- Gsc: (TS04, RT-PCR) PMID:20412781; (TS05, RT-PCR) PMID:20412781
- Gsk3a: (TS04, western) PMID:16941690
- Gsk3b: (TS04, western) PMID:16941690
- Gtf2a1: (TS05, RT-PCR) PMID:20412781; (TS04, RT-PCR) PMID:16412700; 1 more
- Gtf2e1: (TS04, RT-PCR) PMID:20412781; (TS05, RT-PCR) PMID:20412781
- Gtf2h2 (general transcription factor II H, polypeptide 2): (TS05, RT-PCR) PMID:20412781; (TS04, RT-PCR) PMID:20412781
- Gtf2i: (TS05, RT-PCR) PMID:20412781; (TS04, RT-PCR) PMID:20412781
- Gtf3a: (TS04, RT-PCR) PMID:20412781; (TS05, RT-PCR) PMID:20412781
- Gtf3c5: (TS04, RT-PCR) PMID:20412781; (TS05, RT-PCR) PMID:20412781
- H19: (TS04, RT-PCR) PMID:19293340; (TS04, RT-PCR) PMID:7795647
- H1f0: (TS04, RT-PCR) PMID:9499577
- H2-D1: (TS04, RT-PCR) PMID:9764360
- H2-Q7: (TS05, RT-PCR) PMID:8952959; (TS04, RT-PCR) PMID:9746747; 1 more
- H2-Q9: (TS05, RT-PCR) PMID:8952959; (TS04, RT-PCR) PMID:9746747; 1 more
- H2az1: (TS04, western) PMID:20601166; (TS04, RT-PCR) PMID:39194072; 3 more
- H2az2: (TS04, RT-PCR) PMID:39194072
- Hand1: (TS05, RT-PCR) PMID:20412781; (TS04, RT-PCR) PMID:20412781
- Hba-a1: (TS04, RT-PCR) PMID:30482269
- Hbb: (TS04, RT-PCR) PMID:30482269
- Hbp1: (TS05, RT-PCR) PMID:20412781; (TS04, RT-PCR) PMID:20412781
- Hcfc1: (TS04, RT-PCR) PMID:27869233
- Hdac1 (histone deacetylase 1): (TS04, RT-PCR) PMID:18241125; (TS04, RT-PCR) PMID:15919778; 2 more
- Hdac2: (TS04, RT-PCR) PMID:18241125
- Hdac3: (TS04, RT-PCR) PMID:18241125
- Hes6: (TS04, RT-PCR) PMID:20412781; (TS05, RT-PCR) PMID:20412781
- Hesx1: (TS04, RT-PCR) PMID:20412781; (TS05, RT-PCR) PMID:20412781
- Hey1: (TS04, RT-PCR) PMID:20412781
- Hhex (hematopoietically expressed homeobox): (TS05, RT-PCR) PMID:20412781; (TS04, RT-PCR) PMID:20412781
- Hif1a (hypoxia inducible factor 1, alpha subunit): (TS05, RT-PCR) PMID:27148974; (TS05, RT-PCR) PMID:20412781; 1 more
- Hinfp: (TS04, RT-PCR) PMID:27609454; (TS04, RT-PCR) PMID:20412781; 1 more
- Hivep1: (TS04, RT-PCR) PMID:20412781; (TS05, RT-PCR) PMID:20412781
- Hlcs: (TS04, RT-PCR)
- Hltf: (TS05, RT-PCR) PMID:20412781; (TS04, RT-PCR) PMID:20412781
- Hmbox1: (TS05, RT-PCR) PMID:20412781; (TS04, RT-PCR) PMID:20412781
- Hmg20a: (TS05, RT-PCR) PMID:20412781; (TS04, RT-PCR) PMID:20412781
- Hmg20b: (TS04, RT-PCR) PMID:20412781; (TS05, RT-PCR) PMID:20412781
- Hmga1: (TS04, RT-PCR) PMID:20412781; (TS05, RT-PCR) PMID:20412781
- Hmga2 (high mobility group AT-hook 2): (TS04, RT-PCR) PMID:20412781; (TS05, RT-PCR) PMID:20412781
- Hmgb1: (TS04, RT-PCR) PMID:9767109; (TS04, RT-PCR) PMID:20412781; 1 more
- Hmgb3: (TS04, RT-PCR) PMID:37669129
- Hmgn5: (TS04, RT-PCR) PMID:20412781; (TS05, RT-PCR) PMID:20412781
- Hmgxb3: (TS05, RT-PCR) PMID:20412781; (TS04, RT-PCR) PMID:20412781
- Hmgxb4: (TS05, RT-PCR) PMID:20412781; (TS04, RT-PCR) PMID:20412781
- Hmox1: (TS05, RT-PCR) PMID:15919778; (TS04, RT-PCR) PMID:15919778
- Hnf1b: (TS06, RT-PCR) PMID:12748966
- Hnf4a: (TS04, RT-PCR) PMID:12748966
- Hnrnpl: (TS04, RT-PCR) PMID:37148985
- Hoxb6: (TS05, RT-PCR) PMID:20412781; (TS04, RT-PCR) PMID:20412781
- Hp: (TS04, RT-PCR) PMID:30482269
- Hrh2: (TS04, RT-PCR) PMID:10821762
- Hs3st6: (TS04, RT-PCR) PMID:27869233
- Hsf1: (TS04, RT-PCR) PMID:21690297; (TS04, RT-PCR) PMID:24670652; 2 more
- Hsf2: (TS04, RT-PCR) PMID:21690297
- Hspa4l: (TS04, RT-PCR) PMID:16964442
- Hspa9 (heat shock protein family A (Hsp70) member 9): (TS04, RT-PCR) PMID:37669129
- Hspb1: (TS04, RT-PCR) PMID:11774370
- Hspbap1: (TS05, RT-PCR) PMID:20412781; (TS04, RT-PCR) PMID:20412781
- Hspe1: (TS04, western); (TS04, RT-PCR) PMID:36167966
- Hspg2: (TS05, RT-PCR) PMID:9142982; (TS04, RT-PCR) PMID:9142982
- Ibtk: (TS05, RT-PCR) PMID:20412781; (TS04, RT-PCR) PMID:20412781
- Id1: (TS04, RT-PCR) PMID:20412781; (TS05, RT-PCR) PMID:20412781
- Id2: (TS04, RT-PCR) PMID:20412781; (TS05, RT-PCR) PMID:20412781
- Id3: (TS05, RT-PCR) PMID:20412781; (TS04, RT-PCR) PMID:20412781
- Igf1r: (TS05, RT-PCR) PMID:1701096; (TS04, RT-PCR) PMID:1317321; 1 more
- Igf2: (TS04, RT-PCR) PMID:1317321
- Igf2bp1: (TS05, western) PMID:16049158
- Igf2bp2 (insulin-like growth factor 2 mRNA binding protein 2): (TS05, western) PMID:16049158; (TS04, western) PMID:31406667; 1 more
- Igf2bp3 (insulin-like growth factor 2 mRNA binding protein 3): (TS05, western) PMID:16049158
- Igf2r: (TS04, RT-PCR) PMID:1317321
- Ikbkg (inhibitor of kappaB kinase gamma): (TS04, RT-PCR) PMID:20412781; (TS05, RT-PCR) PMID:20412781
- Ikzf2: (TS05, RT-PCR) PMID:20412781; (TS04, RT-PCR) PMID:20412781
- Ikzf5: (TS04, RT-PCR) PMID:20412781; (TS05, RT-PCR) PMID:20412781
- Il1a: (TS05, RT-PCR) PMID:15232066
- Il1b: (TS04, RT-PCR) PMID:8953518
- Il3ra: (TS04, RT-PCR) PMID:8499630
- Il4ra (interleukin 4 receptor, alpha): (TS05, RT-PCR) PMID:15919778; (TS04, RT-PCR) PMID:8499630; 1 more
- Il5ra: (TS04, RT-PCR) PMID:8499630
- Il6: (TS04, RT-PCR) PMID:20093401
- Il6ra: (TS04, RT-PCR) PMID:8499630
- Il6st: (TS04, RT-PCR) PMID:8843390
- Il7r: (TS04, RT-PCR) PMID:8499630
- Ing1: (TS04, RT-PCR) PMID:20412781; (TS04, RT-PCR) PMID:15237213; 1 more
- Ing2: (TS05, RT-PCR) PMID:20412781; (TS04, RT-PCR) PMID:20412781
- Ing3 (inhibitor of growth family, member 3): (TS04, RT-PCR) PMID:20412781; (TS05, RT-PCR) PMID:20412781
- Ing4: (TS04, RT-PCR) PMID:20412781; (TS05, RT-PCR) PMID:20412781
- Ing5: (TS04, RT-PCR) PMID:20412781; (TS05, RT-PCR) PMID:20412781

Structure: blastocyst-stage conceptus
Identifier: EMAPA:36046
Parent terms: is a early conceptus
Child terms with annotated genes: second polar body (15); blastocyst (1798)
